Organism: Mus musculus
Source: miEAA, GO Annotations indirect mature

microRNAs (1):
mmu-miR-34a-5p

microRNA set: regulation of macrophage inflammatory protein 1 alpha production (GO:0071640)
